IL-1 receptor-associated kinase 3 (IRAK3)
Therapeutic Target Database, literature-reported target

Gene: IRAK3
Synonyms: Interleukin-1 receptor-associated kinase 3; IRAK-M; IRAK-3; IL-1 receptor-associated kinase M
Class: Kinase
EC number: EC 2.7.11.1
Function: Inhibits dissociation of IRAK1 and IRAK4 from the Toll-like receptor signaling complex by either inhibiting the phosphorylation of IRAK1 and IRAK4 or stabilizing the receptor complex.

Drugs by highest clinical status
Investigative: PMID21967808CR-16 (inhibitor)
